Organism: Gallus gallus
Source: Gene Ontology annotations
Aspect: biological process
Evidence codes: IEA electronic annotation

Genes annotated directly (1):
- ZNF365 (zinc finger protein 365): involved in, IEA

Further genes annotated to more specific terms (1):
DLL1

GO term: cerebellar molecular layer morphogenesis
The process in which the anatomical structure of the cerebellar molecular layer is generated and organized. The molecular layer is the outermost layer of the cerebellar cortex. It contains the parallel fibers of the granule cells, interneurons such as stellate and basket cells, and the dendrites of the underlying Purkinje cells.
Identifier: GO:0021687
Parent terms: is a anatomical structure morphogenesis; part of cerebellar molecular layer development; part of cerebellar cortex morphogenesis
Child terms with annotated genes: cerebellar molecular layer formation (1)
